Organism: Homo sapiens
Source: Harmonizome dataset TargetScan Predicted Nonconserved microRNA Targets
Set type: microRNA
Association: target gene-microRNA associations predicted using nonconserved miRNA seed sequences
Measurement: association by computational motif search

Genes (344):
RWDD1, DAZ4, NCOR1, KLHL34, COPS4, DZANK1, ZNF326, CLK3, PRKCH, MPV17, DAZ1, DAZ2, DAZ3, RASSF10, LMAN1, LMAN2, CALHM3, HOXD1, NETO2, CERS3, REPS2, DAZL, GCNA, MS4A3, CEP162,
NUP93, DNAH6, CNGB1, ATP6V1G1, CCDC144A, FLG2, PYROXD2, NCR3LG1, FAM76B, SYS1, AHSG, SH2D4B, F2RL3, DYNC1LI2, CNIH3, SKIDA1, FDX1, SH3RF2, ZNF124, C1D, ADH6, ANKHD1, GTF2H3, RFTN2, PPP2R3A,
KCNJ18, RPH3A, OR7A5, GPAM, EOLA2, SH2D4A, GJB2, HEATR1, THBS2, IGF2BP1, KCNJ15, WWTR1, GIN1, POSTN, RNASE4, CR1, TRPV5, SNX20, FBXO22, CD86, PKHD1, TMPRSS11B, DENND10, SLFNL1, CFLAR,
SLC39A8, ZNF483, CPT1A, EFTUD2, MRPL43, DCAF10, DPH6, ATPAF1, NME9, DPY30, NTF3, ULBP1, MUCL3, MROH9, STAT5B, RPF1, PABIR2, DKK1, IFIT1B, SPO11, RAB33B, DDAH2, DMRT1, TRNP1, UFSP2,
MATCAP2, C2orf80, AGBL2, KRTAP4-1, SPATA31D4, SPATA31D3, PPME1, ZNF397, C8orf33, SOX6, DHX35, SDC2, LIN52, KIAA0232, GYPA, LURAP1L, RNF212, SLC6A6, SLC15A5, ARHGAP42, EOLA1, SCG3, KMT2E, IQCH, CYP26B1,
CRTAC1, SEMA6B, ARPC4-TTLL3, ELAPOR2, CLOCK, RBM33, WDR64, DEFB127, HLA-DQA2, CAPN5, APC, SCIN, TOGARAM1, RFX5, KCNJ12, TTLL3, RANBP9, CCDC92, CDC45, BOLL, CDC6, NAP1L2, HIBADH, PRY, CLNS1A,
GPRIN2, PRY2, LST1, FAM241B, PDE8B, GIPC3, CCDC191, ANAPC16, SLC28A3, FNBP1, EMCN, MPDZ, ZNF506, ASPH, ANXA6, ZC3H13, ZNF708, PSMD5, CTSO, SPRED1, TMEM59, TADA2B, CSRNP3, LOC100130451, MACROH2A1,
FBXW12, C7, TNFSF11, RND3, EPS8, MANEAL, FANCE, FANCC, PRH2, C3orf80, EID1, LRRN4CL, ZNF365, WDR72, ITGB1, TYW5, TNFRSF11A, MAD2L1, ZCCHC2, SLC46A2, SMOC2, PRPF18, BCL2L2-PABPN1, FDFT1, USP30,
EP400, PABPN1, TRIM58, ERICH6B, EDEM3, H2AZ2, OGT, LILRB5, MAP4, PGM2, PIGN, SRSF11, TRAK2, YTHDF2, TOMM34, IL33, CEP135, SMC5, SLC25A21, FAM204A, NAT8, MRPS9, TMEM232, PSAP, METAP2,
EXOC4, STOM, PCSK6, FLYWCH1, CEP120, SLC18B1, OR2B3, EXOC5, MMGT1, YWHAB, ACBD3, SLC30A6, PIGP, SEC22C, RTN4IP1, CD38, COP1, WDR33, CACYBP, VDAC3, CADPS, LPAR1, ADCY10, TUBE1, ATP6V1B2,
RBM43, RALGPS2, CD44, HOXA1, FCGR2B, NPTN, MBTPS2, NUP88, KRCC1, TFRC, RRM2B, ZXDC, CDC40, MPEG1, SLC13A1, JAK3, DEK, IL13RA1, GABRG3, MTURN, ALDH5A1, SKP1, GAB3, SLC35B4, GREB1,
CIDEA, MYRIP, TPK1, ETV7, NAT8B, EPB41L5, NHLRC3, FNBP4, CBX4, DRC8, VTI1B, MAP7D2, NIN, TMEM163, PMM2, USP7, C1RL, KCTD5, SEMA3A, ZNF765, PSMD12, CHCHD7, COL18A1, NECTIN2, TGFBR3,
LRRC42, ARL6, APOOL, ATAD1, DGCR8, ARHGAP44, TMSB15A, P2RY14, BACC1, KIF14, BORCS7, VLDLR, RNASEL, NLGN3, ASB4, GRIA3, BUB3, EPB41L3, VPS29, GALNT4, PAN3, PLEKHA7, DCAF8, POC1B-GALNT4, NUDT12,
MBD3, DNAJC27, ALDH18A1, UBXN8, DNASE2, DOCK8, TDRD1, DCTN4, LEPROTL1, MTPN, P2RY13, TSHZ3, SOX21, MTRNR2L7, CHD7, IPO8, BRD4, MARCKS, ZHX1

Gene list: hsa-miR-3974
Link: http://www.targetscan.org/cgi-bin/targetscan/vert_70/targetscan.cgi?mirg=hsa-miR-3974
